# urinary bladder cancer (part 2 of 2)

Organism: Mus musculus
Source: Rat Genome Database disease ontology annotations
Evidence codes: EXP inferred from experiment; IAGP association of genotype and phenotype; IDA direct assay; IEP expression pattern; IMP mutant phenotype; ISO sequence orthology

An urinary system cancer that results in malignant growth located in the urinary bladder.

Genes annotated directly: ISO from ClinVar, continued:
Chtop, Chuk, Ciao2b, Cic, Cidec, Cilk1, Cilp2, Cimap3, Cimip1, Cip2a, Cisd1, Cit, Cited1, Ciz1, Ckap2l, Clasrp, Clcn2, Clcn4, Clcn6, Cldn16, Clec16a, Clec4b1, Clec4f, Clgn, Clhc1,
Clic1, Clic4, Clint1, Clip1, Clk1, Clk2, Clk4, Cln3, Cln5, Clns1a, Clock, Clpb, Clptm1, Clpx, Clstn1, Clta, Cltc, Cluh, Clxn, Cmas, Cmss1, Cmtm2b, Cmya5, Cnbp, Cnksr1,
Cnksr3, Cnnm2, Cnot1, Cnot10, Cnot11, Cnot6, Cntn1, Cntn3, Cntnap1, Cntnap4, Cntrob, Coasy, Cog2, Cog3, Cog4, Cog5, Cog7, Cog8, Coil, Col11a1, Col11a2, Col12a1, Col13a1, Col15a1, Col17a1,
Col18a1, Col22a1, Col24a1, Col27a1, Col28a1, Col3a1, Col4a1, Col4a6, Col5a1, Col5a2, Col5a3, Col6a1, Col6a2, Col7a1, Col9a2, Col9a3, Colec11, Colgalt1, Commd6, Commd7, Comp, Copa, Copb1, Copb2, Copg1,
Copg2, Coprs, Cops2, Cops3, Cops5, Cops6, Coq8a, Coro1a, Cox4i1, Cox7a2l, Coxfa4, Cpa3, Cpa6, Cpap, Cpd, Cplane1, Cplane2, Cpne1, Cpne3, Cpne4, Cpne5, Cpne7, Cpne8, Cpq, Cpsf1,
Cpsf2, Cpsf3, Cpt1c, Cpz, Crabp2, Cracdl, Crat, Crb1, Creb3l4, Crebl2, Crebzf, Creg2, Creld1, Crem, Crh, Crhr2, Crim1, Crlf1, Crls1, Crnkl1, Crtac1, Crtc2, Crybb3, Crybg1, Crybg2,
Crygn, Cryl1, Crym, Cryzl1, Cs, Csde1, Cse1l, Csk, Csmd2, Csnk1g1, Csnk2a1, Cspg4, Cspp1, Csrnp1, Csrnp2, Cstf2, Cstpp1, Ctag2l2, Ctbp2, Ctc1, Ctcf, Ctnna3, Ctnnd2, Ctns, Ctps1,
Ctr9, Ctsh, Ctsl, Ctso, Ctss, Cttn, Cttnbp2, Ctu2, Cubn, Cuedc1, Cuedc2, Cul2, Cul4a, Cul4b, Cul9, Cuta, Cutc, Cux1, Cwc15, Cwf19l1, Cxadr, Cxcl9, Cxxc1, Cyb561d1, Cyb5d2,
Cyb5r2, Cyb5rl, Cyfip2, Cyp11a1, Cyp27a1, Cyp2d22, Cyp2j9, Cyp4f14, Cyp51, Cyria, Cyrib, Cyth3, Czib, D16Ertd472e, D3Ertd751e, D630023F18Rik, D8Ertd738e, Daam1, Daam2, Dab1, Dab2ip, Daglb, Dalrd3, Dao, Dap3,
Dapk2, Daxx, Dcaf1, Dcaf11, Dcaf13, Dcaf6, Dcc, Dclre1a, Dcph1, Dcps, Dcst1, Dcst2, Dct, Dctn1, Dctn2, Dcun1d1, Dcun1d4, Dcun1d5, Dda1, Ddah2, Ddb1, Ddb2, Ddhd2, Ddi2, Ddias,
Ddo, Ddr1, Ddr2, Ddx1, Ddx17, Ddx19a, Ddx20, Ddx21, Ddx23, Ddx24, Ddx31, Ddx42, Ddx46, Ddx47, Ddx49, Ddx51, Ddx54, Ddx56, Ddx60, Deaf1, Decr2, Dele1, Dennd1b, Dennd2a, Dennd2b,
Dennd2c, Dennd3, Dennd4a, Dennd4b, Dennd4c, Depdc1a, Depdc5, Derl2, Dffa, Dgat2, Dgka, Dgkg, Dgki, Dgkk, Dgkz, Dhdds, Dhdh, Dhodh, Dhps, Dhrs2, Dhrs3, Dhrs4, Dhrs7, Dhrs7b, Dhrs9,
Dhtkd1, Dhx16, Dhx29, Dhx30, Dhx33, Dhx34, Dhx35, Dhx36, Dhx38, Dhx40, Dhx57, Dhx8, Dhx9, Dicer1, Dimt1, Dip2a, Dip2b, Dis3l2, Disp1, Dixdc1, Dkc1, Dlat, Dlg1, Dlg2, Dlg4,
Dlg5, Dlgap1, Dlgap5, Dlx5, Dmac2, Dmbt1, Dmd, Dmkn, Dmtf1, Dmxl1, Dmxl2, Dnaaf1, Dnaaf11, Dnaaf5, Dnah1, Dnah10, Dnah17, Dnah2, Dnah3, Dnah6, Dnah7b, Dnah8, Dnah9, Dnaja1, Dnaja3,
Dnaja4, Dnajb1, Dnajb6, Dnajc1, Dnajc10, Dnajc13, Dnajc14, Dnajc15, Dnajc16, Dnajc17, Dnajc19, Dnajc21, Dnajc22, Dnajc4, Dnajc8, Dnajc9, Dnhd1, Dnm1l, Dnm2, Dnm3, Dnmt3b, Dock5, Dock6, Dock7, Dock8,
Dock9, Dohh, Dok5, Dok6, Dolpp1, Donson, Dpagt1, Dph1, Dph2, Dph7, Dpp3, Dpp7, Dpp9, Dppa2, Dpy19l4, Dpysl2, Dram1, Draxin, Drc4, Drd1, Drg1, Dscam, Dsn1, Dstn, Dstyk,
Dtnb, Dtnbp1, Dtymk, Duox1, Duox2, Duoxa1, Duoxa2, Dus1l, Dusp10, Dusp19, Dusp3, Dusp9, Dvl1, Dync1i1, Dynlrb1, Dyrk1a, Dyrk1b, Dyrk4, Dzank1, E2f7, Ebna1bp2, Ebp, Ecd, Ece1, Echdc2,
Eci1, Ecpas, Ect2l, Edaradd, Edc3, Edc4, Edem3, Edil3, Edn1, Eef1d, Eef1g, Eef2, Eef2k, Eef2kmt, Eefsec, Efcab5, Efcc1, Efhd2, Efl1, Efnb2, Eftud2, Ehbp1, Ehbp1l1, Ehd4, Ehf,
Ehhadh, Ehmt1, Ehmt2, Eif2a, Eif2ak1, Eif2ak2, Eif2ak3, Eif2ak4, Eif2b1, Eif2b3, Eif2b5, Eif2s2, Eif3a, Eif3b, Eif3d, Eif3e, Eif3g, Eif3i, Eif3j1, Eif4a2, Eif4a3, Eif4b, Eif4e2, Eif4enif1, Eif4g1,
Eif4g3, Eif5, Eif5b, Elac2, Elapor2, Elavl1, Elf3, Ell, Elmo2, Elmod2, Eloa, Elovl5, Elp1, Elp2, Emb, Emc2, Eme2, Emilin2, Emp2, Enah, Eno1, Enpp2, Enpp3, Ensa, Entpd2,
Entpd6, Entr1, Entrep3, Ep400, Epas1, Epb41, Epb41l2, Epb41l4b, Epcam, Epg5, Epha1, Epha2, Epha5, Epha7, Ephb6, Epn3, Eprs1, Eps15, Eps15l1, Eps8l1, Eral1, Erc1, Ercc1, Ergic2, Erh,
Eri2, Erich1, Ermap, Ermp1, Ero1b, Erp44, Esam, Esrp1, Esyt1, Etf1, Etv3l, Etv6, Evi5l, Evpl, Ewsr1, Exoc5, Exoc6, Exoc7, Exosc10, Exosc7, Exosc9, Exph5, Ext2, Eya1, Eya2,
Eya3, Ezh1, F11r, F5, F8, Faah, Faap24, Fabp6, Fads3, Faf1, Fam117b, Fam120b, Fam120c, Fam135b, Fam13a, Fam13c, Fam162a, Fam162b, Fam168b, Fam169a, Fam193a, Fam20b, Fam219a, Fam221a, Fam227b,
Fam234a, Fam234b, Fam3c, Fam50a, Fam53a, Fam53c, Fam72a, Fam76b, Fam90a1b, Fam91a1, Fam98a, Fam98c, Fancb, Fancd2, Fancg, Fanci, Fancm, Fank1, Fap, Far1, Far2, Farp1, Fastkd2, Fat1, Fat4,
Fau, Fbh1, Fbln1, Fbn1, Fbn2, Fbp1, Fbxl16, Fbxl20, Fbxl5, Fbxl6, Fbxo10, Fbxo22, Fbxo24, Fbxo27, Fbxo3, Fbxo38, Fbxo41, Fbxo42, Fbxo43, Fbxo7, Fbxw7, Fbxw9, Fcgbp, Fcgr2b, Fcho2,
Fcrl2, Fcrl5, Fcsk, Fdft1, Fdps, Fer, Fer1l6, Fermt1, Fez1, Ffar3, Fgd1, Fgd3, Fgd5, Fgf12, Fggy, Fgr, Fh1, Fhip1b, Fhl1, Fhod3, Fibp, Fig4, Fip1l1, Firrm, Fis1,
Fkbp5, Fkbp7, Fkbp9, Fktn, Flacc1, Flna, Flnb, Flot1, Flot2, Fmn1, Fmo1, Fmo4, Fmr1, Fn3k, Fn3krp, Fnbp4, Fndc1, Fndc3b, Fnta, Focad, Folr2, Fos, Foxf2, Foxm1, Foxp1,
Fpgs, Fra10ac1, Fras1, Frem2, Frg1, Frmd8, Frmpd2, Fry, Fryl, Fstl5, Ftcd, Ftl1, Ftsj1, Ftsj3, Fubp1, Fuca2, Fundc2, Fus, Fut8, Fxr1, Fxyd3, Fyco1, Fyn, Fzd6, G2e3,
G3bp2, G6pc1, G6pdx, Gabbr1, Gabbr2, Gabrb2, Gabrr1, Gale, Galnt1, Galnt11, Galnt13, Galnt16, Galnt3, Galnt7, Ganab, Ganc, Gapdh, Gapvd1, Gar1, Garem1, Garnl3, Gars1, Gart, Gas2, Gas2l1,
Gata2, Gata3, Gatad2b, Gatb, Gatd3a, Gba2, Gbf1, Gbgt1, Gbp2, Gbp3, Gbp5, Gbp7, Gbp9, Gcat, Gcc2, Gcfc2, Gcn1, Gdap1l1, Gde1, Gdf15, Gdi2, Gemin2, Gemin5, Get3, Get4,
Gfm1, Gfral, Gfus, Gga2, Gga3, Ggn, Ggnbp2, Ggps1, Ghdc, Ghitm, Gigyf1, Gigyf2, Gimap6, Gins1, Gipc3, Git2, Gk, Glb1, Glb1l2, Glg1, Gli3, Glis3, Glmp, Glo1, Glra3,
Glrx2, Glt8d1, Glyr1, Gm13377, Gm32168, Gm34066, Gm39501, Gm41409, Gm525, Gm6020, Gm867, Gmcl1, Gmip, Gmppb, Gnai3, Gnal, Gnas, Gnb5, Gng7, Gnpat, Gnpda2, Gnptab, Golga1, Golga2, Golga5,
Golga7, Golgb1, Golim4, Golm1, Gon4l, Gorasp1, Gosr1, Got1, Got2, Gpaa1, Gpat4, Gpatch1, Gpatch2, Gpbp1l1, Gpi1, Gpld1, Gpm6a, Gpn2, Gpnmb, Gpr107, Gpr108, Gpr137, Gpr137b, Gpr149, Gpr158,
Gprc5a, Gprc5b, Gps2, Gpsm1, Gramd1c, Gramd2a, Gramd4, Grb10, Grb2, Grb7, Greb1, Grhl1, Grhl2, Gria1, Grik3, Grin2c, Grin2d, Grip1, Grk4, Grk5, Grm7, Grsf1, Grtp1, Gsap, Gsdme,
Gse1, Gss, Gtf2a2, Gtf2e1, Gtf2e2, Gtf2f1, Gtf2f2, Gtf2h1, Gtf2h3, Gtf2h4, Gtf2ird1, Gtf3c1, Gtf3c2, Gtf3c3, Gtpbp1, Gtpbp10, Gtpbp2, Gtpbp4, Gtse1, Gucy2c, Guk1, Gxylt1, Gypc, H2-Ab1, H2-M2,
H2-Q1, H2-T23, H2-T25, H2az1, H2bc14, Hacd3, Hace1, Hacl1, Hadhb, Hagh, Haghl, Hapln1, Hars1, Has3, Haus5, Haus6, Hcfc1, Hcfc1r1, Hcfc2, Hcn1, Hcn3, Hdac1, Hdac6, Hdac7, Hdac8,
Hdgfl3, Hdhd2, Hdhd5, Hdx, Heatr1, Heatr5a, Heatr5b, Hectd4, Helq, Helz, Helz2, Heph, Herc1, Herc2, Herc3, Herc6, Herpud1, Hes1, Hexa, Hexb, Hexd, Hhat, Hhip, Hibch, Hip1,
Hipk3, Hira, Hirip3, Hivep1, Hivep2, Hivep3, Hk2, Hk3, Hlx, Hmbox1, Hmga1, Hmga2, Hmgb1, Hmgcl, Hmgn1, Hmgn2, Hmox2, Hnrnpa3, Hnrnpc, Hnrnpk, Hnrnpl, Hnrnpll, Hnrnpm, Hnrnpr, Hnrnpu,
Homer3, Hook1, Hormad1, Hps3, Hpse2, Hrg, Hrh1, Hrob, Hs1bp3, Hsd17b12, Hsd17b6, Hsdl1, Hsdl2, Hsf1, Hsf4, Hsp90ab1, Hsp90b1, Hspa4, Hspa5, Hspa8, Hspa9, Hsph1, Htatip2, Htr7, Htra1,
Htra4, Huwe1, Hyal1, Hyal3, Hyal4, Hydin, Hyou1, I830077J02Rik, Iars1, Iars2, Iba57, Ibtk, Ice1, Id1, Idh3a, Idh3b, Idi2, Ier3ip1, Ifi27l2a, Ifi35, Ifitm3, Ifnar1, Ifngr2, Ifrd1, Ifrd2,
Ift122, Ift20, Ift52, Ift54, Ift56, Ift88, Iftap, Igdcc4, Igf1r, Igf2r, Igflr1, Ighmbp2, Igll1, Igsf10, Igsf8, Ikbkb, Ikzf3, Ikzf4, Il10ra, Il15ra, Il17rc, Il18bp, Il1rapl2, Il1rl2, Il20rb,
Il36g, Il3ra, Il6, Il9r, Ilf2, Ilf3, Impa1, Inava, Inip, Ino80, Ino80d, Inpp4a, Inpp5f, Inpp5j, Inppl1, Insig1, Insl6, Ints1, Ints11, Ints13, Ints14, Ints3, Ints4, Ints7, Ints8,
Ints9, Ip6k1, Ipo13, Ipo5, Ipo7, Ipo8, Ipo9, Ippk, Iqcc, Iqgap1, Iqgap3, Irag1, Irak1, Irak2, Irak3, Irak4, Irf2, Irf3, Irf9, Isoc1, Isyna1, Itch, Itfg2, Itga11, Itga2b,
Itga3, Itga8, Itgal, Itgav, Itgb1bp1, Itgb3bp, Itgb8, Itih5, Itm2c, Itpk1, Itpkb, Itpr3, Itprid2, Itsn2, Iws1, Jag1, Jak1, Jarid2, Jcad, Jph1, Jph2, Jtb, Kalrn, Kank1, Kank2,
Kank4, Kansl1, Kash5, Kat14, Kat5, Kat7, Katna1, Katnal2, Katnbl1, Kazald1, Kazn, Kbtbd3, Kcnab3, Kcnh7, Kcnh8, Kcnip3, Kcnk18, Kcnk2, Kcnmb3, Kcnn4, Kcnq3, Kcnq4, Kcns3, Kctd19, Kctd20,
Kdelr1, Kdelr3, Kdm1b, Kdm2a, Kdm2b, Kdm3a, Kdm5a, Kdm5c, Kdm6b, Khdc4, Khdrbs3, Khnyn, Khsrp, Kidins220, Kif13a, Kif13b, Kif14, Kif15, Kif16b, Kif20a, Kif21a, Kif21b, Kif23, Kif24, Kif26b,
Kif27, Kif2a, Kif2c, Kif3b, Kif4, Kif6, Kif9, Kifap3, Kifbp, Kifc1, Kifc3, Kin, Klc1, Klc4, Klhdc10, Klhl13, Klhl17, Klhl22, Klhl36, Klhl5, Klhl6, Klrb1a, Klrc1, Klrg1, Kmt2e,
Kng1, Knl1, Kntc1, Kpna2, Kpnb1, Kptn, Krabd5, Kri1, Krr1, Krt1, Krt14, Krt19, Krt33a, Krt36, Krt6a, Krt7, Krt76, Krtcap3, Ksr1, Ksr2, Ktn1, Kynu, L1cam, L3mbtl1, Lama1,
Lama3, Lama4, Lama5, Lamb2, Lamc1, Lancl2, Laptm4a, Laptm4b, Larp4, Larp4b, Lars1, Lars2, Lats1, Lca5, Lcat, Lcn2, Lef1, Lemd3, Leng8, Letmd1, Lfng, Lgals9, Lgr5, Lgr6, Lhb,
Lias, Lilrb4b, Lima1, Limch1, Limd1, Limk2, Llgl1, Llgl2, Llph, Lmbr1l, Lmbrd2, Lmcd1, Lmln, Lmna, Lmnb1, Lmo4, Lmo7, Lmtk2, Lnp1, Lonp1, Lonrf2, Lpar3, Lpin2, Lpp, Lpxn,
Lrch1, Lrch3, Lrch4, Lrfn3, Lrguk, Lrig1, Lrig2, Lrp1, Lrp10, Lrp1b, Lrp5, Lrp6, Lrp8, Lrpap1, Lrrc23, Lrrc27, Lrrc28, Lrrc36, Lrrc37, Lrrc41, Lrrc42, Lrrc43, Lrrc45, Lrrc7, Lrrc71,
Lrrc8d, Lrriq1, Lrsam1, Lsg1, Lsm1, Lsm10, Lsm14a, Lsm14b, Ltap1, Ltbp1, Ltbp3, Ltv1, Luc7l, Luzp1, Ly6g5b, Lypd3, Lypd6b, Lyst, Lyzl4, Lzic, Lzts2, M6pr, Mab21l3, Mab21l4, Macc1,
Macf1, Macir, Maco1, Macroh2a1, Macroh2a2, Mad1l1, Mad2l1, Mad2l1bp, Madd, Maf1, Magec2, Maged2, Magi1, Magi3, Magoh, Mak, Mamdc4, Maml1, Man1a2, Man1c1, Man2a2, Man2c1, Map2k1, Map2k5, Map2k6,
Map3k1, Map3k12, Map3k14, Map3k3, Map3k4, Map3k5, Map4, Map4k3, Map4k4, Map4k5, Map7, Map7d1, Mapk13, Mapk8ip1, Mapk8ip3, Mapkapk2, Mapkapk3, Mapkapk5, Mapkbp1, Marchf1, Marchf6, Marchf7, Marf1, Mark1, Mark2,
Mark4, Mars1, Marveld3, Masp1, Mast2, Mast3, Mastl, Mat2a, Mat2b, Matcap2, Matn2, Mbd1, Mbd4, Mbd5, Mbd6, Mbnl1, Mbnl2, Mboat1, Mboat7, Mbp, Mbtd1, Mbtps1, Mccc1, Mccc2, Mcm2,
Mcm3ap, Mcm4, Mcm5, Mcm6, Mcm7, Mcm8, Mcm9, Mcmdc2, Mdfi, Mdn1, Me2, Mea1, Mecom, Med12, Med12l, Med13, Med13l, Med16, Med17, Med22, Med24, Med4, Med8, Mef2a, Megf8,
Megf9, Meis2, Mep1a, Mepce, Mesd, Metap1d, Mettl13, Mettl15, Mettl25, Mettl26, Mettl3, Mettl4, Mettl5, Mettl6, Mettl9, Mff, Mfge8, Mfn2, Mfsd1, Mfsd2a, Mfsd8, Mgam, Mgrn1, Mgst3, Mia2,
Mia3, Mib2, Mical1, Mical2, Micall1, Mien1, Mier1, Mif4gd, Mindy1, Mipol1, Mis18a, Mis18bp1, Mkks, Mkrn1, Mkrn2, Mlec, Mlf2, Mllt6, Mlph, Mmab, Mme, Mmp17, Mmp28, Mmrn1, Mns1,
Mnt, Mob3a, Mocos, Mok, Mon1b, Morc2a, Morc3, Morn1, Mospd1, Mospd2, Mospd3, Mov10, Mov10l1, Moxd1, Mpdu1, Mpdz, Mpg, Mphosph10, Mphosph6, Mphosph8, Mpp4, Mprip, Mpv17l2, Mpzl3, Mr1,
Mras, Mrm1, Mro, Mroh1, Mrpl13, Mrpl16, Mrpl18, Mrpl2, Mrpl21, Mrpl24, Mrpl3, Mrpl32, Mrpl39, Mrpl4, Mrpl46, Mrpl49, Mrpl58, Mrpl9, Mrps12, Mrps17, Mrps2, Mrtfa, Mrtfb, Mrto4, Msantd2,
Msi2, Msl1, Msl3, Mst1, Mst1r, Mt4, Mta1, Mta2, Mtch1, Mtch2, Mtcl1, Mtcl2, Mtf1, Mtf2, Mtfmt, Mtg1, Mthfd1l, Mtif2, Mtmr10, Mtmr11, Mtmr2, Mtmr6, Mtpap, Mtrex, Mtrf1,
Mtus1, Muc17, Muc20, Muc4, Mus81, Musk, Mvb12a, Mvd, Mvp, Mx1, Mybl2, Mybpc1, Mycbp2, Myh13, Myh14, Myh6, Myh9, Myl12a, Myl12b, Myl6, Mylk, Mylk4, Mynn, Myo10, Myo18a,
Myo19, Myo1b, Myo1c, Myo1d, Myo1e, Myo1f, Myo1g, Myo3b, Myo5a, Myo5b, Myo5c, Myof, Myom3, Myoz1, N4bp1, Naaladl2, Naca, Nadk, Nadsyn1, Nae1, Naglu, Nampt, Nap1l4, Napepld, Naprt,
Napsa, Narf, Nat10, Nat9, Nav2, Nbas, Nbea, Nbeal1, Nbn, Nbr1, Ncald, Ncapd2, Ncapd3, Ncdn, Ncf2, Nckap1, Ncoa2, Ncoa3, Ncoa4, Ncoa5, Ncoa6, Ncoa7, Ncor2, Nde1, Ndfip2,
Ndrg1, Ndrg2, Ndrg3, Ndrg4, Ndst1, Ndufa13, Ndufa6, Ndufaf6, Ndufaf7, Ndufb7, Ndufs1, Neb, Necab3, Necap2, Neil1, Nek11, Nek4, Nek6, Nelfa, Nelfe, Nemf, Net1, Neto2, Nfat5, Nfatc1,
Nfatc3, Nfia, Nfic, Nfil3, Nfkb2, Nfkbia, Nfkbid, Nfkbie, Nfkbiz, Nfrkb, Nfx1, Nfyb, Nfyc, Ngdn, Ngly1, Nhej1, Nhlh1, Nhsl3, Niban1, Niban2, Nid1, Nin, Ninl, Nip7, Nipal1,
Nipal3, Nipbl, Nipsnap1, Nipsnap3b, Nkd2, Nle1, Nlgn1, Nlgn2, Nln, Nlrc5, Nlrp1a, Nlrp2, Nlrx1, Nmd3, Nme3, Nme6, Nme7, Nmi, Nmral1, Nmt1, Nmt2, Nnmt, Nnt, Nob1, Noc2l,
Noc3l, Noc4l, Nod1, Nod2, Nol12, Nol6, Nol9, Nono, Nop2, Nop56, Nop58, Nopchap1, Nosip, Notch2, Notch3, Notch4, Noxa1, Npas2, Npat, Npc1, Npr1, Nprl2, Nqo2, Nr1d1, Nr1d2,
Nr1h3, Nr1i3, Nr2c1, Nr2c2, Nr2f2, Nr3c1, Nr4a1, Nrap, Nrbp1, Nrdc, Nrg1, Nrg2, Nrn1, Nrp1, Nrxn3, Nsd1, Nsfl1c, Nsmaf, Nsmf, Nsun2, Nt5c1a, Nt5c2, Nt5dc1, Nt5dc2, Nt5dc3,
Ntng2, Ntrk2, Nubp1, Nubp2, Nucb1, Nucks1, Nudcd1, Nudt10, Nudt13, Nudt14, Nudt17, Nudt18, Nudt5, Nuf2, Nufip1, Numa1, Nup107, Nup153, Nup155, Nup160, Nup188, Nup205, Nup210, Nup210l, Nup214,
Nup62cl, Nup85, Nup93, Nup98, Nutf2, Nwd1, Nxf1, Nxph2, Nyap1, Oard1, Oas1g, Oas2, Oas3, Oaz2, Obscn, Ocel1, Odad2, Odad4, Odc1, Odf2, Odf2l, Odr4, Oip5, Oit3, Olfm2,
Olfml3, Opa3, Ophn1, Opn3, Oprl1, Or9q1, Orc1, Os9, Osbpl3, Osbpl8, Osbpl9, Oscp1, Osmr, Ostc, Ostf1, Otof, Otub1, Otud7b, Otx1, Ovch2, Ovgp1, Oxr1, P3h2, P4hb, P4htm,
Pa2g4, Pabpc1l, Pabpc4, Pacc1, Pacrg, Pacs1, Padi1, Padi3, Pafah2, Pag1, Pak2, Pam, Pamr1, Pan2, Pan3, Pank2, Pank3, Paox, Papln, Papola, Papolg, Pard3, Pard3b, Park7, Parp1,
Parp10, Parp12, Parp14, Parp2, Parp4, Parp8, Pasd1, Pask, Patj, Pax6, Pax7, Paxx, Pbrm1, Pbx2, Pbx3, Pbxip1, Pcbp2, Pcca, Pccb, Pcdh17, Pced1a, Pced1b, Pcf11, Pcid2, Pclo,
Pcmtd2, Pcna, Pcnp, Pcnx1, Pcnx3, Pcsk6, Pcsk7, Pdcd11, Pdcd2l, Pdcd6ip, Pdcl, Pde10a, Pde4d, Pde4dip, Pde9a, Pdgfra, Pdia2, Pdia3, Pdia4, Pdia5, Pdlim5, Pdp2, Pdpr, Pdrg1, Pds5b,
Pdss1, Pdxdc1, Pdzd2, Peak1, Pear1, Peli1, Peli3, Per1, Per2, Per3, Pes1, Pfas, Pfdn5, Pfkfb3, Pfkl, Pfkm, Pgap2, Pgap3, Pgbd1, Pgk1, Pglyrp3, Pgm1, Pgm2l1, Pgm5, Pgs1,
Phactr1, Phactr2, Phactr3, Phaf1, Phax, Phc2, Phc3, Phf1, Phf10, Phf13, Phf20, Phf20l1, Phf23, Phf3, Phf6, Phf8, Phka2, Phkb, Phldb2, Phlpp1, Phlpp2, Phrf1, Phtf1, Phykpl, Pi15,
Pi16, Pi4ka, Pias4, Pibf1, Pick1, Piezo2, Piga, Pigf, Pigk, Pigs, Pigu, Pih1d1, Pik3c2b, Pik3c3, Pik3ca, Pik3cg, Pik3ip1, Pik3r1, Pik3r4, Pikfyve, Pilra, Pip4k2a, Pip4k2b, Pip4k2c, Pip4p1,
Pip5k1c, Pip5kl1, Pirb, Pithd1, Pitpnm1, Pitrm1, Pja2, Pkd1, Pkd1l2, Pkd2, Pkhd1, Pkia, Pkn2, Pkn3, Pkp3, Pkp4, Pla2g2f, Pla2g3, Pla2g4f, Pla2g6, Pla2r1, Plaa, Plat, Plb1, Plbd1,
Plbd2, Plcb2, Plcb3, Plcb4, Plcd1, Plcd3, Plce1, Plcg1, Plch1, Plch2, Pld4, Pld6, Plec, Plekha6, Plekha7, Plekha8, Plekhg1, Plekhg4, Plekhg5, Plekhg7-ps1, Plekhh3, Plekhm1, Plg, Plin2, Plin3,
Plin4, Plin5, Plk3, Plk4, Plpbp, Plrg1, Pls3, Plscr4, Plxna1, Plxna2, Plxna4, Plxnb2, Plxnb3, Plxnc1, Plxnd1, Pm20d2, Pmfbp1, Pml, Pmm2, Pmpca, Pmpcb, Pms1, Pnpla6, Pnpla7, Pnpla8,
Pnpt1, Podnl1, Pofut2, Pofut3, Pofut4, Pogk, Poglut1, Pola2, Pold3, Poldip3, Pole4, Polg, Polh, Poll, Polm, Poln, Polq, Polr1a, Polr1b, Polr1c, Polr1e, Polr2a, Polr2b, Polr2e, Polr2g,
Polr2i, Polr2j, Pomt1, Pomt2, Pop4, Postn, Pot1a, Pou2f1, Ppa2, Ppef1, Ppfia1, Ppfia3, Ppfibp1, Ppfibp2, Ppib, Ppih, Ppil6, Ppip5k1, Ppip5k2, Ppl, Ppm1b, Ppm1d, Ppme1, Ppox, Ppp1r10,
Ppp1r12b, Ppp1r12c, Ppp1r13l, Ppp1r1a, Ppp1r35, Ppp1r9b, Ppp2r1a, Ppp2r1b, Ppp2r2a, Ppp2r2c, Ppp2r3d, Ppp2r5d, Ppp2r5e, Ppp3ca, Ppp3cb, Ppp4c, Ppp4r1, Ppp4r3a, Ppp4r4, Ppp5c, Ppp6c, Ppp6r1, Ppp6r2, Pprc1, Pradc1,
Prag1, Pram1, Prcp, Prdm1, Prdm10, Prdm11, Prdm5, Prdx1, Prdx3, Prdx5, Prdx6, Preb, Prex1, Prex2, Prim2, Prkaa1, Prkab1, Prkacb, Prkag2, Prkar1b, Prkch, Prkci, Prkcsh, Prkd3, Prkdc,
Prkn, Prkra, Prmt2, Prmt5, Prmt7, Proca1, Prom2, Prpf18, Prpf19, Prpf3, Prpf40a, Prpf40b, Prpf8, Prr11, Prr14, Prr3, Prrc1, Prrc2a, Prss12, Prss36, Prss50, Prtg, Psat1, Psd, Psd2,
Psen1, Psen2, Psip1, Pskh1, Psma1, Psma4, Psmb10, Psmb4, Psmb9, Psmc1, Psmc3, Psmc3ip, Psmc4, Psmc6, Psmd1, Psmd12, Psmd13, Psmd2, Psmd3, Psmd9, Psme1, Psme3, Psme4, Psmf1, Pstpip2,
Ptbp2, Ptcd2, Ptcd3, Ptdss1, Ptges2, Ptges3, Ptgfrn, Ptgis, Ptk2, Ptk2b, Ptma, Ptms, Ptov1, Ptpdc1, Ptpn14, Ptpn18, Ptpn2, Ptpn21, Ptpn3, Ptpn4, Ptpn7, Ptpn9, Ptprh, Ptprk, Ptprt,
Pttg1, Pttg1ip, Pum1, Pum2, Pus1, Pus10, Pus7, Pus7l, Pusl1, Pvr, Pvrig, Pwp2, Pwwp2b, Pwwp3a, Pxdc1, Pxk, Pxmp2, Pycr3, Pygb, Pygo1, Pyroxd2, Qars1, Qki, Qng1, Qpct,
Qrich1, Qtgal, Qtman, Qtrt2, Rab11a, Rab11b, Rab11fip1, Rab11fip2, Rab11fip4, Rab12, Rab13, Rab14, Rab21, Rab25, Rab32, Rab38, Rab3a, Rab3gap1, Rab4a, Rab5a, Rab5c, Rab6a, Rabepk, Rabgap1, Rabgef1,
Rabggta, Rabl3, Racgap1, Rad17, Rad21, Rad23a, Rad51b, Rad52, Radil, Rai1, Rai14, Ralgapb, Raly, Ramp2, Ranbp1, Ranbp2, Ranbp9, Rap1b, Rap1gap, Rap1gap2, Rapgef4, Rapgef6, Raph1, Rarg, Rarres1,
Rarres2, Rars2, Rasa2, Rasal1, Rasal2, Rasef, Rasgef1a, Rasgrf2, Rasgrp3, Rasip1, Rassf3, Rassf4, Rbbp6, Rbis, Rbl1, Rbl2, Rbm10, Rbm12b1, Rbm18, Rbm19, Rbm26, Rbm28, Rbm34, Rbm39, Rbm41,
Rbm5, Rbm6, Rbm7, Rbms2, Rbmx, Rc3h1, Rc3h2, Rcan3, Rcc1, Rce1, Rcl1, Rcn2, Rcor1, Rcor2, Rcor3, Rcsd1, Rdh13, Rdm1, Rec8, Recql, Recql4, Reep4, Reep5, Relb, Renbp,
Reps1, Reps2, Rer1, Rere, Rergl, Resf1, Retreg1, Retreg3, Rev3l, Rexo2, Rexo4, Rfc1, Rfc4, Rfc5, Rfng, Rftn2, Rfx1, Rgl2, Rgl3, Rgmb, Rgs6, Rhbdd1, Rhbdf1, Rhbdf2, Rhbdl1,
Rhbg, Rhd, Rheb, Rhebl1, Rhot2, Rhou, Rhov, Rhpn2, Ric3, Ric8a, Rif1, Rigi, Rilpl1, Rimklb, Rimoc1, Rims2, Rin2, Rin3, Ring1, Rint1, Riok1, Riok3, Riox2, Ripk4, Ripor1,
Ripply3, Rit1, Rmdn1, Rmdn3, Rmnd1, Rnaseh1, Rnaseh2b, Rnasel, Rnaset2a, Rnd3, Rnf10, Rnf111, Rnf122, Rnf123, Rnf13, Rnf145, Rnf149, Rnf157, Rnf181, Rnf185, Rnf19b, Rnf214, Rnf215, Rnf24, Rnf4,
Rnf40, Rnf44, Rnf8, Rngtt, Robo1, Robo3, Robo4, Rock1, Rock2, Rogdi, Rom1, Rorb, Rp1l1, Rpa2, Rpap1, Rpap3, Rpf2, Rpgr, Rpgrip1, Rph3al, Rpl10a, Rpl14, Rpl18a, Rpl23, Rpl24,
Rpl29, Rpl3, Rpl30, Rpl31, Rpl32, Rpl37, Rpl38, Rpl7, Rpl7l1, Rpn1, Rpn2, Rpp30, Rpp40, Rprd2, Rps12, Rps15, Rps15a, Rps16, Rps18, Rps2, Rps21, Rps24, Rps25, Rps26, Rps27a,
Rps3, Rps4x, Rps5, Rps6ka1, Rps6ka3, Rps6kb2, Rps8, Rptor, Rpusd1, Rpusd3, Rpusd4, Rras, Rrbp1, Rreb1, Rrm2b, Rrp1, Rsad1, Rsf1, Rsph1, Rsph6a, Rspo4, Rsrc1, Rsrc2, Rsu1, Rtca,
Rtf1, Rtkn2, Rtn2, Rtn3, Rubcn, Rufy2, Rufy3, Runx1t1, Runx2, Rusc1, Rusf1, Ruvbl1, Ruvbl2, Rwdd2b, Rxra, Rxrb, Rxylt1, S100a10, S100pbp, Saal1, Sack1h, Sacm1l, Safb2, Sag, Samd12,
Samd13, Samd14, Samd4, Samd4b, Samd9l, Samhd1, Samm50, Sanbr, Sap30bp, Sarnp, Sars1, Sars2, Sart3, Saxo6, Sbf2, Sbno1, Sbno2, Scaf11, Scaf4, Scaf8, Scai, Scap, Sccpdh, Scd2, Scd3,
Scfd2, Scgn, Scml2, Scn1a, Scn2a, Scn3a, Scn5a, Scn8a, Scnn1b, Scpep1, Scrn1, Scrn2, Scyl3, Sdad1, Sdc1, Sdc2, Sde2, Sdf2l1, Sdf4, Sdha, Sdhaf2, Sdhaf3, Sdk1, Sdsl, Sec14l1,
Sec16a, Sec22a, Sec23b, Sec23ip, Sec24c, Sec31a, Sec31b, Sec62, Sec63, Secisbp2, Sel1l, Sel1l3, Sele, Selenon, Selenoo, Selp, Sema3a, Sema3b, Sema3c, Sema3d, Sema3e, Sema3f, Sema4a, Sema5a, Sema6a,
Sema6d, Sema7a, Senp1, Senp5, Senp6, Sepsecs, Septin11, Septin12, Septin6, Septin7, Serac1, Serinc3, Serpina4-ps1, Serpinb1a, Serpinb5, Serpinb6a, Serpinc1, Sertad4, Set, Setd1a, Setd2, Setd3, Setdb1, Setx, Sez6l,
Sez6l2, Sf1, Sf3a2, Sf3a3, Sf3b2, Sf3b3, Sfi1, Sfmbt1, Sfpq, Sfswap, Sftpa1, Sfxn1, Sfxn2, Sfxn4, Sfxn5, Sgcg, Sgip1, Sgk1, Sgk2, Sgo2a, Sgsm2, Sgsm3, Sh2b1, Sh2d1b2, Sh2d4a,
Sh3bp5l, Sh3d19, Sh3gl1, Sh3kbp1, Sh3rf2, Sh3yl1, Shank2, Shc1, Shcbp1, Shisa4, Shisa5, Shisal2a, Shkbp1, Shmt1, Shmt2, Shtn1, Sidt1, Sigirr, Siglec1, Sik3, Sike1, Sil1, Simc1, Sin3a, Sin3b,
Sinhcaf, Sipa1l2, Sipa1l3, Siral2, Sirpa, Sirt2, Ska2, Ska3, Skap1, Skap2, Skic2, Skic8, Skil, Skp1, Skp2, Slain1, Slamf7, Slamf8, Slc12a3, Slc12a4, Slc12a8, Slc12a9, Slc13a3, Slc15a1, Slc16a13,
Slc16a3, Slc16a4, Slc16a5, Slc18b1, Slc1a1, Slc20a1, Slc22a15, Slc22a23, Slc24a2, Slc24a3, Slc25a12, Slc25a21, Slc25a24, Slc25a25, Slc25a32, Slc25a38, Slc25a5, Slc25a51, Slc26a5, Slc26a7, Slc26a9, Slc27a2, Slc27a5, Slc28a3, Slc29a2,
Slc29a3, Slc2a10, Slc2a6, Slc2a8, Slc30a2, Slc30a5, Slc30a6, Slc34a2, Slc35b3, Slc35b4, Slc35f5, Slc35h1, Slc36a1, Slc36a2, Slc37a1, Slc37a3, Slc38a10, Slc38a12, Slc38a2, Slc38a4, Slc38a6, Slc38a9, Slc39a1, Slc39a11, Slc39a8,
Slc43a1, Slc43a2, Slc44a4, Slc44a5, Slc45a2, Slc46a3, Slc49a3, Slc49a4, Slc4a1ap, Slc4a2, Slc4a3, Slc4a5, Slc4a7, Slc52a2, Slc5a7, Slc60a1, Slc66a1, Slc67a2, Slc6a11, Slc6a4, Slc71a2, Slc7a6, Slc8a1, Slc8a2, Slc8a3,
Slc9a1, Slc9a4, Slc9a5, Slc9a6, Slc9b1, Slc9d1, Slco5a1, Slmap, Sltm, Smad3, Smarca1, Smarca2, Smarca4, Smarcad1, Smarcal1, Smarcb1, Smarcc1, Smarcc2, Smarcd1, Smc2, Smc3, Smc5, Smc6, Smcr8, Smdt1,
Smg1, Smg8, Smox, Smpd4, Smtn, Smyd2, Smyd4, Smyd5, Snai1, Snai2, Snap47, Snapc1, Snf8, Snrnp27, Snrnp70, Snrpa, Snrpe, Snx1, Snx14, Snx16, Snx18, Snx25, Snx3, Snx30, Snx31,
Snx7, Son, Sorbs3, Sorcs2, Sox13, Sox9, Sp140, Spag1, Spag17, Spag5, Sparcl1, Spart, Spata17, Spata18, Spata20, Spatc1, Spcs3, Spdl1, Spdye4a, Spef2, Speg, Spen, Sphk1, Spidr, Spindoc,
Spink5, Spint1, Spmip4, Spmip9, Spns1, Spns3, Spon1, Sppl2b, Sppl3, Spring1, Sptan1, Sptbn1, Sptbn2, Sptbn5, Sptlc1, Spx, Sqle, Sra1, Srbd1, Srcap, Srcin1, Srebf1, Srgap3, Sri, Srp68,
Srpk2, Srrm1, Srsf6, Ss18l1, Ssbp3, Ssh1, Ssh2, Ssh3, Ssr2, Ssu72, Ssx2ip, St14, St3gal1, St3gal4, St6gal1, St6galnac1, St6galnac3, St6galnac5, St7, St7l, Stab1, Stab2, Stac, Stac3, Stag1,
Stag3, Stambp, Stambpl1, Stap2, Stard3, Stat1, Stat2, Stat4, Stat5b, Stat6, Stil, Stim1, Stim2, Stip1, Stk17b, Stk25, Stk32c, Stk33, Stk38l, Stkld1, Ston2, Strap, Strbp, Strip1, Strip2,
Strn, Strn3, Sts, Stt3a, Stx17, Stx18, Stx4a, Stxbp1, Stxbp3, Stxbp5, Styxl2, Sufu, Sugp1, Sugp2, Sugt1, Sulf2, Sult1e1, Sumf2, Suox, Supt16, Supt20, Supt5, Supt6, Supt7l, Supv3l1,
Susd2, Suz12, Svbp, Svep1, Svil, Swi5, Swt1, Sybu, Syce1, Sycp2, Sycp2l, Syf2, Sympk, Syne1, Syne2, Syne3, Syngap1, Syngr1, Syngr2, Synj1, Synj2, Synpo, Synrg, Syt10, Syt17,
Syt7, Sytl1, Sytl2, Sytl3, Syvn1, Szt2, Tab3, Tac4, Tacc2, Taf11, Taf1a, Taf1c, Taf3, Taf4, Taf6, Taf9b, Tanc1, Tanc2, Taok2, Taok3, Tap1, Tap2, Tarbp1, Tars1, Tars2,
Tasor2, Tasp1, Tbc1d10a, Tbc1d12, Tbc1d14, Tbc1d15, Tbc1d17, Tbc1d19, Tbc1d2, Tbc1d22a, Tbc1d2b, Tbc1d31, Tbc1d8, Tbc1d8b, Tbc1d9b, Tbce, Tbl1x, Tbl1xr1, Tbl3, Tbrg1, Tbx2, Tbx4, Tc2n, Tcaim, Tcea2,
Tcerg1, Tcf12, Tcf20, Tcf7l1, Tcn2, Tcp11l2, Tctn3, Tdp1, Tdrd3, Tdrd7, Tead2, Tead3, Tec, Tekt5, Telo2, Tenm1, Tenm2, Tenm4, Tent4a, Tent4b, Terf2, Tesc, Tesk1, Tesmin, Tespa1,
Tet1, Tex14, Tex2, Tex29, Tfap2a, Tfcp2, Tfdp2, Tfeb, Tfip11, Tfpi2, Tfpt, Tfr2, Tg, Tgfbi, Tgfbr3, Thada, Thap12, Thap3, Thg1l, Thoc1, Thoc2, Thoc3, Thoc5, Thsd1, Thumpd2,
Thyn1, Tial1, Tiam1, Ticrr, Tigar, Tigd3, Timeless, Timmdc1, Tinf2, Tjp1, Tjp3, Tkfc, Tlcd3a, Tle1, Tle2, Tle4, Tle5, Tle6, Tln1, Tln2, Tm7sf3, Tm9sf2, Tm9sf3, Tm9sf4, Tmc4,
Tmc6, Tmc7, Tmco4, Tmco6, Tmed10, Tmed3, Tmed4, Tmem120a, Tmem123, Tmem126a, Tmem128, Tmem131, Tmem131l, Tmem132a, Tmem134, Tmem135, Tmem171, Tmem175, Tmem176b, Tmem200a, Tmem209, Tmem214, Tmem216, Tmem218, Tmem219,
Tmem222, Tmem234, Tmem237, Tmem245, Tmem25, Tmem263, Tmem266, Tmem267, Tmem37, Tmem40, Tmem41a, Tmem44, Tmem45b, Tmem50a, Tmem50b, Tmem51, Tmem54, Tmem62, Tmem63a, Tmem63b, Tmem65, Tmem67, Tmem68, Tmem69, Tmem71,
Tmem8b, Tmem91, Tmem94, Tmem97, Tmod1, Tmod2, Tmod3, Tmpo, Tmprss13, Tmprss15, Tmprss4, Tmsb10, Tmsb4x, Tmtc2, Tmtc4, Tmx1, Tnc, Tnfaip1, Tnfrsf1a, Tnfrsf8, Tnfsf15, Tnfsf8, Tnik, Tnip1, Tnk1,
Tnk2, Tnks, Tnpo1, Tnpo2, Tnr, Tnrc6a, Tnrc6b, Tns3, Tns4, Tnxb, Tob1, Tom1l1, Tomm20, Tomm34, Tomm40l, Top1mt, Top3a, Tox4, Tpcn2, Tph2, Tpk1, Tpm1, Tpm3, Tpp2, Tpte,
Tra2a, Tra2b, Traf2, Traf5, Traf6, Trak1, Tram1, Trappc10, Trappc2l, Trappc8, Trappc9, Trdmt1, Trem2, Trerf1, Trim11, Trim14, Trim16, Trim2, Trim21, Trim24, Trim25, Trim27, Trim28, Trim29, Trim37,
Trim38, Trim41, Trim5, Trim54, Trim55, Trim7, Trio, Triobp, Trip10, Trip11, Trip12, Trip13, Trit1, Trmo, Trmt1, Trmt112, Trmt1l, Trmt2a, Trmt5, Trnau1ap, Trnt1, Troap, Trp53bp1, Trp53bp2, Trp53rka,
Trpc6, Trpc7, Trpm2, Trpv4, Trpv6, Tsc2, Tsc22d1, Tsen15, Tsen2, Tsen34, Tsga13, Tshz2, Tsnaxip1, Tspan14, Tspan15, Tspan2, Tspan31, Tspan33, Tspan8, Tsr1, Tstd2, Ttc13, Ttc14, Ttc17, Ttc19,
Ttc21a, Ttc23, Ttc23l, Ttc27, Ttc3, Ttc7, Ttf1, Tti1, Ttk, Ttll7, Ttyh1, Ttyh2, Ttyh3, Tuba1a, Tuba1b, Tuba3a, Tubb2b, Tubb4b, Tube1, Tubg1, Tusc3, Tut4, Tut7, Twnk, Twsg1,
Txndc12, Tyk2, Tyro3, Tyrobp, Tyw5, U2af2, Uaca, Uap1, Uba3, Uba52, Uba6, Ubac2, Ubald2, Ubap2, Ubap2l, Ubash3b, Ubc, Ube2d1, Ube2d2a, Ube2d3, Ube2j2, Ube2l6, Ube2o, Ube2q1, Ube3b,
Ube3d, Ube4b, Ubl5, Ubn1, Ubn2, Ubr1, Ubr2, Ubr5, Ubr7, Ubxn4, Uchl3, Ucp3, Ufc1, Ufl1, Uggt1, Uggt2, Uhrf2, Ulk1, Umodl1, Umps, Unc13b, Unc13c, Unc13d, Unc45a, Unc50,
Unc5b, Unc5cl, Unc79, Upf2, Upk1a, Upk1b, Upk2, Uri1, Urod, Usb1, Usp10, Usp11, Usp13, Usp18, Usp20, Usp21, Usp24, Usp25, Usp28, Usp3, Usp30, Usp31, Usp32, Usp33, Usp34,
Usp35, Usp36, Usp38, Usp39, Usp44, Usp47, Usp48, Usp6nl, Usp9x, Usp9y, Uspl1, Ust, Utp11, Utp18, Utp20, Utp4, Utp6, Uty, Uvrag, Vac14, Vamp4, Vapa, Vars2, Vash1, Vat1,
Vbp1, Vcam1, Vcan, Vcp, Vegfb, Vil1, Vill, Vipr1, Vma22, Vmp1, Vps11, Vps13a, Vps13b, Vps13d, Vps16, Vps28, Vps33b, Vps35l, Vps39, Vps41, Vps45, Vps4a, Vps4b, Vps50, Vps51,
Vps53, Vps72, Vps9d1, Vrk1, Vrk2, Vrk3, Vsig1, Vti1a, Vwa8, Vwf, Wapl, Wars1, Wars2, Wasf3, Washc2, Washc3, Washc4, Wasl, Wbp11, Wbp4, Wdfy1, Wdfy3, Wdpcp, Wdr13, Wdr24,
Wdr31, Wdr35, Wdr4, Wdr41, Wdr45b, Wdr6, Wdr73, Wdr75, Wdr76, Wdr77, Wdr83, Wdr86, Wdr88, Wdr90, Wdr91, Wdsub1, Wee1, Whr1, Wiz, Wnk4, Wnt9a, Wrap53, Wrn, Wsb1, Wt1,
Wtip, Wwp1, Xab2, Xaf1, Xirp2, Xpnpep3, Xpo4, Xpo5, Xpo7, Xpot, Xrcc5, Xrn1, Yaf2, Yars1, Ybey, Yeats2, Yeats4, Yif1b, Yipf1, Yipf3, Ylpm1, Yme1l1, Ypel1, Ythdf1, Ythdf2,
Ywhae, Ywhag, Zbtb17, Zbtb24, Zbtb32, Zbtb39, Zbtb40, Zbtb41, Zbtb44, Zbtb47, Zbtb7a, Zc3h12b, Zc3h12c, Zc3h18, Zc3h3, Zc3h6, Zc3h7a, Zc3h7b, Zc3hav1, Zcchc14, Zcchc17, Zcchc7, Zcchc8, Zcrb1, Zcwpw1,
Zcwpw2, Zdhhc16, Zdhhc18, Zdhhc4, Zdhhc5, Zdhhc7, Zdhhc8, Zeb2, Zfand1, Zfand2b, Zfand6, Zfat, Zfc3h1, Zfp14, Zfp2, Zfp212, Zfp213, Zfp217, Zfp219, Zfp236, Zfp239, Zfp26, Zfp260, Zfp267, Zfp268,
Zfp276, Zfp280c, Zfp280d, Zfp282, Zfp292, Zfp30, Zfp335, Zfp346, Zfp386, Zfp398, Zfp407, Zfp41, Zfp414, Zfp42, Zfp445, Zfp457, Zfp523, Zfp532, Zfp551, Zfp560, Zfp58, Zfp623, Zfp638, Zfp64, Zfp644,
Zfp653, Zfp661, Zfp668, Zfp683, Zfp69, Zfp692, Zfp7, Zfp729a, Zfp735, Zfp74, Zfp777, Zfp831, Zfp846, Zfp862-ps, Zfp872, Zfp873, Zfy1, Zfyve1, Zfyve16, Zfyve19, Zfyve21, Zfyve26, Zfyve27, Zfyve28, Zgpat,
Zhx3, Zic4, Zik1, Zkscan14, Zkscan5, Zmiz2, Zmym4, Zmym6, Zmynd12, Zmynd8, ZNF782, Zng1, Znhit3, Znrf2, Znrf3, Zpld1, Zranb3, Zscan20, Zwint, Zxdc, Zyg11b, Zzz3

Shown not to apply (3):
- Mthfr : no association, ISO PMID:17311259
- Xrcc1 : no association, ISO PMID:17425776
- Cyp1a1 : no association, ISO PMID:18200441

Further genes annotated to more specific terms (4):
- Actl7a (actin-like 7a)
- Ca2 (carbonic anhydrase 2)
- Col4a4 (collagen, type IV, alpha 4)
- Birc7 (baculoviral IAP repeat-containing 7)

Identifier: DOID:11054
Synonyms: bladder cancer; bladder cancers; cancer of bladder; cancer of the bladder; malignant tumor of urinary bladder; tumor of the bladder
Parent terms: is a urinary system cancer; is a Urinary Bladder Neoplasm
Child terms with annotated genes: bladder carcinoma (11)
